muscle cell apoptotic process
Homo sapiens, Gene Ontology annotations

A form of programmed cell death induced by external or internal signals that trigger the activity of proteolytic caspases, whose actions dismantle a muscle cell and result in its death. A muscle cell is a mature contractile cell, commonly known as a myocyte, that forms one of three kinds of muscle.

Identifier: GO:0010657
Parent terms: is a apoptotic process
Child terms with annotated genes: striated muscle cell apoptotic process (5); smooth muscle cell apoptotic process (2)
Aspect: biological process
Evidence codes: IDA direct assay

Genes annotated directly (1):
- DMPK (DM1 protein kinase): involved in, IDA PMID:18729234

Further genes annotated to more specific terms (7):
PRNP, MAP2K4, CTF1, HSP90AA1, NOL3, APAF1, BNIP3
